Organism: Mus musculus
Source: TransmiR v3, literature

Activated microRNAs (6):
- mmu-mir-146b: PMID 25236432
- mmu-mir-148a: PMID 25236432
- mmu-mir-193b: PMID 25236432
- mmu-mir-21: PMID 24497923
- mmu-mir-365-1: PMID 25236432
- mmu-mir-6365: PMID 25236432

Transcription factor: Stat5a (signal transducer and activator of transcription 5A)
